Smooth muscle cell, Muscle
Homo sapiens, CellMarker 2.0

Cell Ontology: CL:0000192
Papers: Smooth Muscle Cell phenotypic diversity. Arteriosclerosis, thrombosis, and vascular biology 2019 (PMID 31340668) | Implication of cancer associated fibroblast subtypes on cancer pathogenesis, prognosis, and immunotherapy resistance. Clinical cancer research : an official journal of the American Association for 2021 (PMID 33622705) | Human and rat skeletal muscle single-nuclei multi-omic integrative analyses nominate causal cell types, regulatory elements, and SNPs for complex traits. Genome research 2021 (PMID 34815310)
Tissue: Muscle
Condition: normal

Marker genes (5):
- ACTA2 (actin alpha 2, smooth muscle): experiment (PMID 34815310); review (PMID 31340668)
- TAGLN (transgelin): review (PMID 33622705)
- MYLK (myosin light chain kinase): review (PMID 33622705)
- MYH11 (myosin heavy chain 11): review (PMID 31340668, 33622705)
- MCAM (melanoma cell adhesion molecule): review (PMID 33622705)
